Disease: scabies
Species: Rattus norvegicus
Database: Alliance of Genome Resources disease annotations
Description: A mite infestation that is a contagious ectoparasite skin infection caused by human itch mite Sarcoptes scabiei type hominis, which burrows into the upper layer of the skin but never below the stratum corneum causing severe itching and a rash found on the hands, folds of the wrist, elbow or knee, penis, breast, and shoulder blades.
Identifier: DOID:8295
Synonyms: infestation by Sarcoptes scabiei; infestation by Sarcoptes scabiei var hominis; sarcoptic itch; Sarcoptic Mange
Parent terms: is a mite infestation; is a Parasitic Skin Diseases
Evidence codes: IEA electronic annotation

Associated genes (1):
- Cat (catalase): marker via orthology, IEA based on CAT (Hsa)
